decreased GT microsatellite DNA binding
Schizosaccharomyces pombe, PomBase single-locus phenotype annotations

A molecular function phenotype in which occurrence of DNA binding at GT dinucleotide microsatellite repeat regions by a gene product is decreased, when a gene or the bound DNA sequence is mutated. The affected gene product may be encoded by the mutated gene, or by a different gene.

Identifier: FYPO:0004291
Synonyms: decreased GT dinucleotide microsatellite repeat binding; decreased microsatellite (GT) DNA binding; reduced GT microsatellite DNA binding
Parent terms: is a decreased microsatellite DNA binding

Genes whose perturbation gives this phenotype (1):
- tsn1 (translin): tsn1-R86G (amino_acid_mutation, Not assayed or wild type, gel electrophoresis) PMID:20081200
